Organism: Mus musculus
Source: Enrichr library MGI Mammalian Phenotype 2017
Set type: genes associated with a phenotype

Genes (559):
Abcb10 Abi1 Acd Actb Acvr1 Acvr1b Acvrl1 Adam10 Adamts9 Adar Adgrg6 Adm Afdn Aifm1 Akap13 Alas2 Aldh1a2 Amn Angpt1 Ankrd17 Ap1m1 Apc Apex1 Aph1a Arap3
Arf4 Por Arid1a Arid2 Arid3b Arl13b Arnt Ascl2 Atp2c1 Atp6v1h Atp7a Atrx Axin1 B4galt5 B4gat1 Bag1 Barx1 Bcar1 Bcor Bicral Bmp10 Bmp4 Bmpr2 Bptf Braf
Brca1 Brca2 Brd2 Bub1 C1galt1c1 C1qbp C2cd3 Cabin1 Calcr Capns1 Casp8 Cbfb Ccm2 Ccnc Ccnf Cdc20 Cdh1 Cdh2 Cdh5 Cdk1 Cenpa Cep120 Cert1 Cflar Chd7
Chm Chmp5 Cimap3 Cnbp Col1a1 Col5a1 Col5a2 Commd9 Cop1 Cops6 Coq7 Cox17 Cpap Crb2 Crebbp Cripto Csk Ctcf Ctdnep1 Ctnnb1 Cubn Cxadr Dab2 Dad1 Daxx
Ddb1 Ddx11 Diaph3 Disp1 Dlc1 Dap3 Dll1 Dll4 Dlx3 Dnajb6 Dnm1l Dot1l Dusp9 Dync2h1 Ebp Ecsit Efemp2 Efnb2 Egfr Egln1 Ehmt1 Ehmt2 Eif4g2 Elf5 Eloa
Elp1 Emg1 Eng Enpp2 Ep300 Epas1 Epb41l5 Epcam Ephb4 Epor Erbb2 Erbb3 Erbb4 Erg Ern1 Esrrb Ets2 Etv2 Etv6 Exoc4 F3 Fadd Fancl Fbn1 Fbxl5
Fbxw7 Fbxw7as1 Fdft1 Fen1 Fendrr Fgd5 Fgf13 Fgf16 Fgf8 Fgfr1 Fgfr2 Fhod3 Fkbp8 Fktn Fli1 Flt1 Flt4 Fn1 Folr1 Fosl1 Foxa2 Foxf1 Foxh1 Foxo1 Frs2
Furin Fzr1 G6pdx Gabpb1 Gata1 Gata2 Gata3 Gata4 Gata6 Gcm1 Gjb2 Gjc1 Glmn Glrx3 Cycs Gna13 Gng5 Gpr161 Grb2 Grhl2 Grk2 Gtf2i Gtf2ird1 Hand1 Hand2
Has2 Hba Hcn4 Hdac1 Hdac7 Hes1 Hgs Hhex Hic1 Hif1a Hira HLA-DOA Hnrnpu Hsd17b7 Hsp90ab1 Hspd1 Htt Hus1 Huwe1 Icmt Ift122 Ift140 Ift172 Ift38 Ift46
Ift88 Ikbkb Ikbkg Il11ra1 Ilk Inpp5k Ipmk Isl1 Itga4 Itga5 Itgb1 Jag1 Jak2 Jarid2 Jph2 Jun Kat2a Kat7 Kcnh2 Kctd10 Kdm1a Kdm2b Kdm2a Kdm6a Kdm8
Kdr Kif20b Kif3a Kif3b Kif5b Kit Klf1 Klf2 Klf6 Kmt2a Kmt2b Kmt2d Kras Krit1 Lats2 Ldha Lefty2 Lemd2 Lemd3 Lhx1 Lias Lmo2 Lrp1 Bap1 Magoh Map2k1
Map2k4 Map2k5 Map3k3 Map3k7 Map4k4 Mapk1 Mapk14 Mapk7 Mau2 Mbd4 Mdfi Mdm4 Mecom Med1 Med23 Med24 Mef2c Meis1 Men1 Mesp1 Mesp2 Met Mib1 Mixl1 Mlst8
Mgat1 Mpi Msgn1 Mterf3 Mthfd1 Mthfd1l Mtor Mycn Myh6 Myh9 Myl7 Myo18b Myocd Nckap1 Ncoa6 Ncstn Ndufa5 Nf1 Nfe2l1 Nipbl Nkx2-5 Noa1 Myc Notch1 Notch2
Npm1 Nr2f2 Sf1 Nr5a2 Nr6a1 Nrg1 Nrp1 Nsd1 Nsdhl Numa1 Numb Nup133 Opa1 Osr1 Otulin Otx2 Ovol2 P3h2 P4ha1 Pak4 Palb2 Pard3 Pax3 Paxip1 Pdcd10
Pdgfra Pdia3 Pdpk1 Peg10 Phgdh Phox2b Pik3ca Pinx1 Pip5k1c Pisd Pkp2 Plcg1 Plod3 Plpp3 Pmm2 Pnn Pnp Pnpla6 Pofut1 Pofut2 Poglut1 Pold1 Polr1b Pomt1 Pomt2
Pparg Ppp2ca Ppp3r1 Ppp4c Prdm1 Prkar1a Prkci Prkcsh Pkd2 Procr Ptbp1 Ptch1 Pten Ptk2 Ptpn11 Ptpn12 Ptpn23 Ptprb Ptprj Pxn Qki Rab23 Rac1 Rad17 Rad51d
Rad54l2 Raf1 Rapgef1 Rapgef2 Rasa1 Rasip1 Rbl2 Rbm15 Rdh10 Reck Rere Rest Rev3l Rhbdf1 Rheb Rictor Rnaseh1 Rnf111 Rnf2 Rnf7 Rspo3 Rtel1 Rttn Runx1 Ryr2
S1pr1 S1pr4 Scn5a Sec23a Sec24d Sema5a Senp2 Septin9 Serpinh1 Setd1b Setd2 Shc1 Shh Shox2 Slc20a1 Slc25a19 Slc25a37 Slc2a1 Slc30a1 Slc31a1 Slc34a2 Slc39a4 Slc8a1 Smad1 Smad2
Smad5 Smarca4 Smc6 Smn1 Smo Smyd1 Snx13 Socs3 Sos1 Sox17 Sox9 Sp1 Spint1 Spint2 Srd5a3 Srf Stil Stip1 Stk11 Strap Sufu Sumo2 Supv3l1 Surf1 Suz12
Syna T Tab2 Tacc3 Taf4 Tal1 Tax1bp1 Tbx2 Tbx20 Tbx3 Tbx4 Tbx5 Tbx6 Tcf7l1 Tdg Tead1 Tek Telo2 Tenm4 Tfam Tfap2c Tfdp1 Tgfbr1 Tgfbr2 Thbd
THUMPD3-AS1 Tjp1 Tln1 Tmed2 Tmem100 Tmod1 Tnnt2 Tpm1 Trim28 Trim71 Trip12 Trp53 Tsc1 Tsc2 Ttbk2 Ttn Txnrd1 Txnrd2 Ube2n Ubp1 Ubr4 Ubr5 Ufl1 Uhrf1 Unc5b
Usp22 Vcam1 Vcan Vcl Vegfa Vhl Wasf2 Wasl Wdr1 Wdr19 Wdr35 Wdr48 Wdr83 Wls Wnk1 Wnt3 Wnt3a Xbp1 Xiap Xist Xrcc2 Yap1 Zeb2 Zfp148 Zfp36l1
Zfp553 Zfpm1 Zfpm2 Zfx Zic2 Zmiz1 ZNF274 Sp2

Gene list: MP:0011098 embryonic lethality during organogenesis, complete penetrance
